Organism: Caenorhabditis elegans
Source: Alliance of Genome Resources disease annotations
Evidence codes: IEA electronic annotation

Associated genes (13):
- blos-9 (BLOC-1-related complex subunit 8 homolog): implicated via orthology, IEA based on BORCS8 (Hsa)
- eat-3 (Dynamin-like GTPase OPA1, mitochondrial): implicated via orthology, IEA based on OPA1 (Hsa), Opa1 (Dme), Opa1 (Mmu), opa1 (Dre)
- lin-2 (Protein lin-2): implicated via orthology, IEA based on CASK (Hsa)
- mcat-1: implicated via orthology, IEA based on MCAT (Hsa)
- mecr-1 (Enoyl-): implicated via orthology, IEA based on MECR (Hsa)
- mecr-2 (Enoyl-): implicated via orthology, IEA based on MECR (Hsa)
- mtss-1 (Single-stranded DNA-binding protein, mitochondrial): implicated via orthology, IEA based on SSBP1 (Hsa)
- rpl-24 (Large ribosomal subunit protein eL24): implicated via orthology, IEA based on Rpl24 (Mmu)
- sdha-1 (Succinate dehydrogenase): implicated via orthology, IEA based on SDHA (Hsa)
- sdha-2 (Succinate dehydrogenase): implicated via orthology, IEA based on SDHA (Hsa)
- tbce-1 (Tubulin-specific chaperone E): implicated via orthology, IEA based on TBCE (Hsa)
- vps-22 (Vacuolar-sorting protein SNF8): implicated via orthology, IEA based on SNF8 (Hsa)
- Y62E10A.6 (NADPH:adrenodoxin oxidoreductase, mitochondrial): implicated via orthology, IEA based on ARH1 (Sce)

Further genes annotated to more specific terms (43):
aco-2, C45B11.6, C53A5.16, chpf-1, chpf-2, cisd-1, cog-1, coq-4, ddp-1, dhs-22, drp-1, dyf-11, dyf-2, F22G12.4, fdx-2, H43I07.1, klc-2, mec-12, mks-5, nphp-1, nphp-4, pbo-1, prkl-1, prps-1, rab-18,
rad-8, rbg-1, rbg-2, rom-5, sec-31, snb-1, snb-2, sod-2, sod-3, spg-7, tbc-20, tin-13, tmem-218, unc-104, unc-55, W01A11.1, W04G3.5, ymel-1

Disease: optic atrophy
An optic nerve disease that is characterized the death of the retinal ganglion cell axons that comprise the optic nerve.
Identifier: DOID:5723
Synonyms: atrophy of optic disc
Parent terms: is a optic nerve disease; is a Atrophy
Child terms with annotated genes: deafness-dystonia-optic neuronopathy syndrome (2); infantile cerebellar-retinal degeneration (1); spastic ataxia (12); Warburg micro syndrome (4); SPOAN syndrome (1); Halperin-Birk syndrome (1); episodic mitochondrial myopathy with optic atrophy and reversible leukoencephalopathy (1); childhood-onset dystonia with optic atrophy and basal ganglia abnormalities (2); 3-methylglutaconic aciduria type 3 (1); Behr syndrome (1); Hereditary Optic Atrophies (27)
